Organism: Aspergillus nidulans FGSC A4
Source: Gene Ontology annotations
Aspect: molecular function
Evidence codes: IBA biological aspect of ancestor; IEA electronic annotation

Genes annotated directly (2):
- ANIA_06191 (GTP-binding protein): enables, IBA; IEA
- ANIA_10480 (GTP-binding protein): enables, IBA

GO term: zinc chaperone activity
Binding to and delivering zinc ions to a target protein.
Identifier: GO:0140827
Synonyms: zinc carrier activity
Parent terms: is a metallochaperone activity
